Organism: Homo sapiens
Source: Orphanet rare diseases and associated genes

Associated genes (2):
- NRAS (NRAS proto-oncogene, GTPase): disease-causing somatic mutation(s), PMID:27076591
- MAP2K1 (mitogen-activated protein kinase kinase 1): disease-causing germline mutation(s), PMID:26980021

Further genes annotated to more specific terms (1):
- BRAF (B-Raf proto-oncogene, serine/threonine kinase)

Disease: Langerhans cell histiocytosis
A rare systemic disease characterized by the accumulation (usually organized in granulomas) of macrophage, bearing the features of Langerhans cells in various tissues.
Identifier: ORPHA:389
Parent terms: is a Rare pulmonary disease; is a Dendritic cell tumor; is a Rare systemic disease; is a Rare disorder potentially indicated for liver transplant
Child terms with annotated genes: Pulmonary Langerhans cell histiocytosis (1); Multisystem Langerhans cell histiocytosis (1); Single-system multifocal Langerhans cell histiocytosis (1); Unifocal Langerhans cell histiocytosis (1)
